Organism: Homo sapiens
Source: Enrichr library Rare Diseases AutoRIF ARCHS4 Predictions
Set type: genes associated with a disease
Resource: https://amp.pharm.mssm.edu/geneshot/

Genes (200):
ABCC1 ABCD1 ACIN1 ACTN1 ACTN4 ADAM15 ADAM9 AKT1 AKT1S1 ANAPC2 ANKRD52 ANO6 ANXA11 APH1A APLP2 ARFGAP1 ARFGEF2 ARHGEF11 ARHGEF2 ATP13A3 ATRN ATXN7L3 BAG6 BCL9L BLTP2
CALR CANT1 CAPN1 CAPN2 CAPNS1 CAST CDC42BPB CENPB CERS2 CHMP4B CHPF2 CLPTM1 CLUH CMTR1 CNOT12 COPG1 CTDSP2 CTNNA1 CTNND1 CYFIP1 DAG1 DLST DNM2 EHBP1L1 EIF4G1
EPHX1 ERF ERGIC1 ESYT2 FAM120A FBRS FLII FLNA FLNB FNDC3B FOSL2 FURIN GAA GAK GALNT2 GANAB GBF1 GCN1 GLUD1 GNB2 GNS GPR107 GRINA GRN H6PD
HDLBP HMGXB3 HNRNPUL1 HTT IGF2R IL13RA1 INF2 INPPL1 INTS1 ISY1-RAB43 ITGB5 KDM5C KHNYN KLF16 LAMB2 LAMP1 LASP1 LMNA LRP1 LRP10 LRP5 LRRC59 MAFK MAN1B1 MAN2B1
MAPKAPK2 MGAT1 MGAT4B MINK1 MLEC MMP14 MOGS MYH9 MYO1C MYO1E MYO9B MYOF NACC1 NAGLU NCOR2 NDST1 NFE2L1 NIBAN2 NOMO1 NOMO2 NOP9 NOTCH2 NUCB1 OGDH OGFR
OS9 P4HB PACSIN2 PARP4 PCNX3 PHRF1 PICALM PIEZO1 PKM PLCB3 PLEKHM2 PLXNB2 PNPLA6 PPARD PPP1R12C PPP6R1 PRKCSH PRRC2A PVR RAB11FIP5 RAB35 RAB5C RAD23B REXO1 RPS6KA4
RRBP1 RUSF1 RXRA SBNO2 SCAF1 SDF4 SEC16A SEC61A1 SEPTIN9 SLC12A4 SLC16A3 SLC38A10 SLC39A7 SLC4A2 SMG5 SNX33 SORBS3 SPSB1 STEAP3 SUPT6H SURF4 SZRD1 TAOK2 TBC1D2B TBC1D9B
TFE3 TGOLN2 TJP2 TLN1 TM9SF3 TM9SF4 TMBIM1 TMEM127 TMEM259 TMEM63B TNIP1 TNS3 TPCN1 TPD52L2 TRAPPC10 TRIM25 TRIP12 U2AF2 UBE2Z UPF1 WDR1 WDR81 ZC3H7B ZDHHC5 ZDHHC7

Gene list: Fibrous dysplasia
